Organism: Homo sapiens
Source: Gene Ontology annotations
Aspect: biological process
Evidence codes: IMP mutant phenotype; NAS non-traceable author statement

Genes annotated directly (6):
- ANK2 (ankyrin 2): involved in, IMP PMID:12571597; IMP PMID:18832177
- HCN1 (hyperpolarization activated cyclic nucleotide gated potassium channel 1): involved in, NAS PMID:16043489
- HCN3 (hyperpolarization activated cyclic nucleotide gated potassium channel 3): involved in, NAS PMID:16043489
- HCN4 (hyperpolarization activated cyclic nucleotide gated potassium channel 4): involved in, NAS PMID:20829353
- RYR2 (ryanodine receptor 2): involved in, IMP PMID:17875969
- TBX18 (T-box transcription factor 18): acts upstream of, IMP PMID:23242162

Complexes and other annotated entities (3):
- HCN3 channel complex: involved in, NAS PMID:16043489
- HCN1 channel complex: involved in, NAS PMID:16043489
- HCN4 channel complex: involved in, NAS PMID:20829353

GO term: regulation of SA node cell action potential
Any process that modulates the frequency, rate or extent of action potential creation, propagation or termination in an SA node cardiac myocyte. This typically occurs via modulation of the activity or expression of voltage-gated ion channels.
Identifier: GO:0098907
Synonyms: regulation of SA node cardiac muscle cell action potential; regulation of SAN cardiac muscle cell action potential; regulation of sinoatrial node cardiac muscle cell action potential
Parent terms: is a regulation of cell communication; is a regulation of cardiac muscle cell action potential
Regulates: regulates SA node cell action potential
